# MP:0003567 abnormal fetal cardiomyocyte proliferation

Organism: Mus musculus
Source: Enrichr library MGI Mammalian Phenotype 2017
Set type: genes associated with a phenotype

Genes (26):
- Rbpj (recombination signal binding protein for immunoglobulin kappa J region)
- Hopx (HOP homeobox)
- Adam17 (a disintegrin and metallopeptidase domain 17)
- Mapk11 (mitogen-activated protein kinase 11)
- Cdkn1b (cyclin dependent kinase inhibitor 1B)
- Mycn (Mycn proto-oncogene, bHLH transcription factor)
- Hsd11b2 (hydroxysteroid 11-beta dehydrogenase 2)
- Gbe1 (1,4-alpha-glucan branching enzyme 1)
- Cxadr (coxsackie virus and adenovirus receptor)
- Rbp4 (retinol binding protein 4, plasma)
- Gys1 (glycogen synthase 1, muscle)
- Kras (Kras proto-oncogene, GTPase)
- Fgf16 (fibroblast growth factor 16)
- Calcrl (calcitonin receptor-like)
- Naca (nascent polypeptide-associated complex alpha polypeptide)
- Sos1 (SOS Ras/Rac guanine nucleotide exchange factor 1)
- Gata4 (GATA binding protein 4)
- Htr2b (5-hydroxytryptamine (serotonin) receptor 2B)
- Fgf9 (fibroblast growth factor 9)
- Igf2 (insulin-like growth factor 2)
- Hdac2 (histone deacetylase 2)
- Ncoa6 (nuclear receptor coactivator 6)
- Tbx20 (T-box 20)
- Jarid2 (jumonji and AT-rich interaction domain containing 2)
- Tgfbr3 (transforming growth factor, beta receptor III)
- Nfat5 (nuclear factor of activated T cells 5)
